Gene set: neuromuscular process (GO:0050905)
Species: Drosophila melanogaster
Database: FlyEnrichr library GO Biological Process GeneRIF
Set type: genes linked to the term through PubMed papers that mention both

Genes (15):
- 192347
- Acam (Androcam)
- cac (cacophony)
- CenG1A (Centaurin gamma 1A)
- comt (comatose)
- cpx (complexin)
- Csk (C-terminal Src kinase)
- exex (extra-extra)
- Fas2 (Fasciclin 2)
- Lar (Leukocyte-antigen-related-like)
- Nedd4 (Nedd4)
- RanBPM (Ran-binding protein M)
- Snap25 (Synaptosomal-associated protein 25kDa)
- Ten-a (Tenascin accessory)
- Ten-m (Tenascin major)
